Phenotype: normal mitotic sister chromatid cohesion
Species: Schizosaccharomyces pombe
Database: PomBase single-locus phenotype annotations
Description: A cellular process phenotype in which mitotic sister chromatid cohesion is normal (i.e. indistinguishable from wild type). Mitotic sister chromatid cohesion is the process in which the sister chromatids of a replicated chromosome are joined along the entire length of the chromosome, from their formation in S phase through metaphase during a mitotic cell cycle.
Identifier: FYPO:0002390
Synonyms: normal mitotic chromosome cohesion; normal mitotic sister chromatid cohesion during vegetative growth; normal sister chromatid cohesion during mitosis
Parent terms: is a normal cellular process during vegetative growth

Genes whose perturbation gives this phenotype (12):
- cid14 (TRAMP complex poly(A) polymerase subunit Cid14): cid14delta (deletion, microscopy) PMID:16478992
- clr6 (class 1 histone deacetylase Clr6): clr6-1 (amino_acid_mutation, Not assayed or wild type, microscopy) PMID:12526748
- hrp1 (CENP-A chaperone, CHD family Hrp1): hrp1delta (deletion, microscopy) PMID:32277274
- hrp3 (CHD family chromatin remodeller Hrp3): hrp3delta (deletion, microscopy) PMID:32277274
- mal2 (kinetochore protein mal2): mal2-1 (amino_acid_mutation, Not assayed or wild type, Flow cytometry data) PMID:12242294
- mis4 (adherin Mis4): mis4-367 (amino_acid_mutation, Not assayed or wild type, microscopy) PMID:21300781
- mit1 (SHREC complex ATP-dependent chromatin remodeller Mit1): mit1delta (deletion, microscopy) PMID:32277274
- pst1 (Clr6 I prime and Rpd3L histone deacetylase complex subunit Pst1): pst1-1 (partial_amino_acid_deletion, Not assayed or wild type, microscopy) PMID:12526748
- snf22 (SWI/SNF ATP-dependent chromatin remodeler Snf22): snf22delta (deletion, microscopy) PMID:32277274
- swi6 (heterochromatin (HP1) family chromodomain protein Swi6): swi6-115 (amino_acid_mutation, Not assayed or wild type, microscopy) PMID:12526748
- swr1 (Swr1 complex histone chaperone module subunit, SNF2 family ATP-dependent chromatin remodeller Swr1): swr1delta (deletion, microscopy) PMID:32277274
- wpl1 (WAPL family protein): wpl1delta (deletion, microscopy) PMID:21300781
